sterile F0 48 hours post injection
Caenorhabditis elegans, WormBase phenotype annotations

Injected worm stops producing embryos 48 hours after RNAi injection and contains no live/developing embryos at this time.

Identifier: WBPhenotype:0001170
Parent terms: is a maternal sterile

Genes whose perturbation gives this phenotype (1):
- cdc-42 (Cell division control protein 42 homolog): (RNAi) WBPaper00004654
